GO term: RNA polymerase III general transcription initiation factor activity
Species: Candidozyma auris
Database: Gene Ontology annotations
Description: A general transcription initiation factor activity that contributes to transcription start site selection and transcription initiation of genes transcribed by RNA polymerase III. Factors required for RNA polymerase III transcription initiation include TFIIIA, TFIIIB and TFIIIC. RNA polymerase III transcribes genes encoding short RNAs, including tRNAs, 5S rRNA, U6 snRNA, the short ncRNA component of RNases P, the mitochondrial RNA processing (MRP) RNA, the signal recognition particle SRP RNA, and in higher eukaryotes a number of micro and other small RNAs, though there is some variability across species as to whether a given small noncoding RNA is transcribed by RNA polymerase II or RNA polymerase III.
Identifier: GO:0000995
Synonyms: RNA polymerase III general initiation factor activity
Parent terms: is a general transcription initiation factor activity
Aspect: molecular function
Evidence codes: IEA electronic annotation

Genes annotated directly: enables, IEA (4):
- B9J08_000750
- B9J08_000762
- B9J08_005119
- B9J08_004806
